Organism: Sus scrofa
Source: Gene Ontology annotations
Aspect: biological process
Evidence codes: IEA electronic annotation

Genes annotated directly (1):
- SOX9 (SRY-box transcription factor 9): involved in, IEA

Further genes annotated to more specific terms (8):
- HES1 (hes family bHLH transcription factor 1)
- AQP1 (aquaporin 1)
- HES5 (hes family bHLH transcription factor 5)
- POU3F3 (POU class 3 homeobox 3)
- PKD1 (polycystin 1, transient receptor potential channel interacting)
- UMOD (uromodulin)
- LGR4 (leucine rich repeat containing G protein-coupled receptor 4)
- OSR1 (odd-skipped related transcription factor 1)

GO term: metanephric tubule development
The progression of a metanephric tubule over time, from its initial formation to the mature structure. A metanephric tubule is an epithelial tube that is part of the metanephros.
Identifier: GO:0072170
Parent terms: is a tube development; is a metanephric epithelium development
Child terms with annotated genes: metanephric tubule morphogenesis (5); metanephric nephron tubule development (9)
